Organism: Escherichia coli K-12
Source: Gene Ontology annotations
Aspect: biological process
Evidence codes: EXP inferred from experiment; IEA electronic annotation

Genes annotated directly (8):
- nikE (Ni(2(+)) ABC transporter ATP binding subunit NikE): involved in, IEA
- ddpD (putative D,D-dipeptide ABC transporter ATP-binding subunit DdpD): involved in, IEA
- oppB (murein tripeptide ABC transporter/oligopeptide ABC transporter inner membrane subunit OppB): acts upstream of or within, EXP PMID:3301822
- oppF (murein tripeptide ABC transporter/oligopeptide ABC transporter ATP binding subunit OppF): acts upstream of or within, EXP PMID:3301822
- ddpF (putative D,D-dipeptide ABC transporter ATP-binding subunit DdpF): involved in, IEA
- mppA (murein tripeptide ABC transporter periplasmic binding protein): acts upstream of or within, EXP PMID:9495761
- oppC (murein tripeptide ABC transporter/oligopeptide ABC transporter inner membrane subunit OppC): acts upstream of or within, EXP PMID:3301822
- oppD (murein tripeptide ABC transporter/oligopeptide ABC transporter ATP binding subunit OppD): acts upstream of or within, EXP PMID:3301822

Complexes and other annotated entities (1):
- Murein tripeptide ABC transporter complex: involved in, IEA

GO term: peptidoglycan-associated peptide transport
The directed movement of peptidoglycan peptides into, out of or within a cell, or between cells, by means of some agent such as a transporter or pore. Peptidoglycan peptides are the oligopeptides found in peptidoglycan networks which cross-link the polysaccharide chains.
Identifier: GO:0015834
Synonyms: murein peptide transport; muropeptide transport; peptidoglycan peptide transport
Parent terms: is a peptide transport
